DBR1
Homo sapiens, miEAA, miRTarBase mature

microRNAs (12):
hsa-miR-4753-5p, hsa-miR-24-3p, hsa-miR-31-3p, hsa-miR-4493, hsa-miR-5693, hsa-miR-3681-3p, hsa-miR-3154, hsa-miR-4284, hsa-miR-383-3p, hsa-miR-7977, hsa-miR-128-3p, hsa-miR-216a-3p
